GO0005829 cytosol
Mus musculus, miEAA, miRWalk GO mature

microRNAs (97):
mmu-let-7b mmu-let-7b-5p mmu-mir-100 mmu-miR-101a-3p mmu-miR-103-3p mmu-miR-106b-5p mmu-miR-107-3p mmu-mir-10a mmu-miR-10a-5p mmu-miR-122-5p mmu-miR-124-3p mmu-miR-125b-5p mmu-miR-126a-3p mmu-mir-132 mmu-miR-132-3p mmu-miR-133a-3p mmu-miR-133a-5p mmu-miR-134-5p mmu-miR-136-5p mmu-miR-139-5p mmu-miR-140-5p mmu-miR-141-3p mmu-miR-142a-3p mmu-miR-143-3p mmu-miR-145a-5p
mmu-miR-146a-5p mmu-miR-149-5p mmu-miR-155-5p mmu-miR-15a-5p mmu-miR-15b-5p mmu-miR-16-5p mmu-miR-17-5p mmu-miR-181a-1-3p mmu-miR-181a-5p mmu-miR-181b-5p mmu-miR-190a-5p mmu-miR-195a-5p mmu-miR-19b-3p mmu-miR-1a-3p mmu-miR-200a-3p mmu-miR-200b-3p mmu-miR-200c-3p mmu-miR-203-3p mmu-miR-206-3p mmu-miR-20a-5p mmu-miR-210-3p mmu-miR-21a-5p mmu-miR-221-3p mmu-miR-223-3p mmu-miR-23a-3p
mmu-miR-24-3p mmu-miR-26a-5p mmu-miR-27a-3p mmu-miR-27b-3p mmu-miR-2861 mmu-miR-291a-3p mmu-miR-291b-3p mmu-miR-294-3p mmu-miR-295-3p mmu-miR-297a-5p mmu-miR-298-5p mmu-mir-29a mmu-miR-29a-3p mmu-miR-29b-3p mmu-miR-29c-3p mmu-miR-301b-3p mmu-miR-302d-3p mmu-miR-30e-5p mmu-miR-322-5p mmu-miR-324-3p mmu-miR-340-5p mmu-miR-34a-5p mmu-miR-34b-5p mmu-miR-34c-5p mmu-miR-351-5p
mmu-miR-362-5p mmu-miR-375-3p mmu-miR-378a-3p mmu-miR-425-5p mmu-miR-433-3p mmu-miR-449a-5p mmu-miR-451a mmu-miR-466h-5p mmu-miR-470-5p mmu-miR-486a-5p mmu-miR-497a-5p mmu-miR-503-5p mmu-miR-541-5p mmu-miR-696 mmu-miR-709 mmu-miR-758-3p mmu-miR-7b-5p mmu-miR-9-5p mmu-miR-92a-3p mmu-miR-93-5p mmu-miR-96-5p mmu-mir-98
